Term: oocyte
Species: Mus musculus
Database: TISSUES (Jensen lab), knowledge channel; confidence from 1 to 5
Description: The immature reproductive cell prior to fertilization; it is derived from an oogonium, and is called a primary oocyte prior to completion of the first maturation division, and a secondary oocyte between the first and second maturation division.
Identifier: BTO:0000964
Parent terms: is a germ cell
Aspect: BrendaTissueOBO

Genes annotated directly: confidence 4, UniProtKB-RC (19):
- Khdc1c (KH domain containing 1C)
- Rnf17 (ring finger protein 17)
- Dynlrb1 (dynein light chain roadblock-type 1)
- Henmt1 (HEN1 methyltransferase homolog 1 (Arabidopsis))
- Dscc1 (DNA replication and sister chromatid cohesion 1)
- Plcb1 (phospholipase C, beta 1)
- Oosp1 (oocyte secreted protein 1)
- Ybx1 (Y box protein 1)
- Cfap53 (cilia and flagella associated protein 53)
- Obox7 (oocyte specific homeobox 7)
- Zar1 (zygote arrest 1)
- Vrtn (vertebrae development associated)
- Nrn1l (neuritin 1-like)
- Srbd1 (S1 RNA binding domain 1)
- Timm8a2 (translocase of inner mitochondrial membrane 8A2)
- Trappc3l (trafficking protein particle complex 3 like)
- Plcg1 (phospholipase C, gamma 1)
- Dppa3 (developmental pluripotency-associated 3)
- Oosp2 (oocyte secreted protein 2)
